Gene list: PMC11061161__F1
Species: Homo sapiens
Database: Harmonizome dataset PFOCR Pathway Figure Associations 2024
Description: T cell activation and subset differentiation and function by lipid metabolism (Pathway Figure Optical Character Recognition, )
Study: PMC11061161
Link: https://pfocr.wikipathways.org/figures/PMC11061161__F1.html
Set type: pathway
Association: protein-pathway associations extracted from figures in published literature
Measurement: association by literature curation

Genes (7):
- FAS (Fas cell surface death receptor)
- CD4 (CD4 molecule)
- CD36 (CD36 molecule (CD36 blood group))
- SULT2B1 (sulfotransferase family 2B member 1)
- STAT3 (signal transducer and activator of transcription 3)
- AQP9 (aquaporin 9)
- CPT1A (carnitine palmitoyltransferase 1A)
